Organism: Xenopus laevis
Source: Gene Ontology annotations
Aspect: molecular function
Evidence codes: IEA electronic annotation

Genes annotated directly (2):
- oga.L (O-GlcNAcase L homeolog): enables, IEA
- oga.S (O-GlcNAcase S homeolog): enables, IEA

GO term: [protein]-3-O-(N-acetyl-D-glucosaminyl)-L-serine/L-threonine O-N-acetyl-alpha-D-glucosaminase activity
Catalysis of the reaction: 3-O-(N-acetyl-beta-D-glucosaminyl)-L-seryl/L-threonyl-[protein] + H2O = L-seryl//L-threonyl-[protein] + N-acetyl-D-glucosamine.
Identifier: GO:0102571
Parent terms: is a hydrolase activity, hydrolyzing O-glycosyl compounds; is a catalytic activity, acting on a protein
